# SLFN12

Organism: Homo sapiens
Source: miEAA, miRTarBase mature

microRNAs (28):
hsa-miR-7111-5p, hsa-miR-6785-3p, hsa-miR-6887-5p, hsa-miR-26b-5p, hsa-miR-6756-5p, hsa-miR-6870-5p, hsa-miR-328-5p, hsa-miR-6072, hsa-miR-4447, hsa-miR-1238-3p, hsa-miR-92a-2-5p, hsa-miR-5698, hsa-miR-6891-3p, hsa-miR-3124-3p, hsa-miR-6766-5p, hsa-miR-4651, hsa-miR-608, hsa-miR-6803-5p, hsa-miR-7109-5p, hsa-miR-4723-5p, hsa-miR-670-3p, hsa-miR-4446-5p, hsa-miR-616-3p, hsa-miR-4472, hsa-miR-6795-5p,
hsa-miR-153-5p, hsa-miR-6885-5p, hsa-miR-6782-5p
